Organism: Homo sapiens
Source: Probes & Drugs

Targets (4):
- ALDH1A1 (aldehyde dehydrogenase 1 family member A1): biochemical pActivity 4.4
- MAPT (microtubule associated protein tau): biochemical pActivity 5.3
- NPSR1 (neuropeptide S receptor 1): biochemical pActivity 4.9
- RECQL (RecQ like helicase): biochemical pActivity 6.8

Compound: PD231622
